Organism: Homo sapiens
Source: Gene Ontology annotations
Aspect: molecular function
Evidence codes: IEA electronic annotation

Genes annotated directly (3):
- PLA1A (phospholipase A1 member A): enables, IEA
- PLA2G4A (phospholipase A2 group IVA): enables, IEA
- PLA2G4C (phospholipase A2 group IVC): enables, IEA

Further genes annotated to more specific terms (39):
ABHD16B, PNLIPRP3, PNLIPRP1, DDHD1, ABHD12B, LYPLA1, LIPC, PLA2G4F, PNLIP, PLA2G15, PNPLA8, ENPP2, ASPG, LYPLA2, LPL, LYPLAL1, PLA2G6, ABHD4, GDPD1, GDE1, PLA2G4B, PLAAT4, PNPLA7, PLA2G4E, LGALS13,
ABHD12, PNLIPRP2, GDPD3, PLAAT5, PLAAT3, ABHD3, PLAAT1, PLA2G4D, LIPG, PLAAT2, PNPLA6, DDHD2, PLB1, MGLL

GO term: A1-type glycerophospholipase activity
A glycerophospholipase activity that cleaves the fatty acid attached to the sn-1 position of the glycerol group of a glycerophospholipid.
Identifier: GO:0140322
Parent terms: is a glycerophospholipase activity; is a carboxylic ester hydrolase activity
Child terms with annotated genes: glycerophospholipid phospholipase A1 activity (25); lysophospholipase A1 activity (25)
